# abnormal septum assembly

Organism: Schizosaccharomyces pombe
Source: PomBase single-locus phenotype annotations

A cellular process phenotype observed in the vegetative growth phase of the life cycle in which septum assembly is abnormal.

Genes whose perturbation gives this phenotype (43):
- ams2 (GATA-type transcription factor Ams2): ams2+ (wild_type, Overexpression, microscopy) PMID:23695302
- atf21 (Atf-CREB family transcription factor Atf21): atf21+ (wild_type, Overexpression, microscopy) PMID:23695302
- bqt4 (integral nuclear inner membrane protein Bqt4): bqt4+ (wild_type, Overexpression, microscopy) PMID:23695302
- cbf12 (DNA-binding transcription factor, CBF1/Su(H)/LAG-1 family Cbf12): cbf12+ (wild_type, Overexpression, microscopy) PMID:23695302
- cdc2 (cyclin-dependent protein kinase Cdk1/Cdc2): cdc2-DL41 (amino_acid_mutation, Overexpression, microscopy) PMID:7774573
- cdc4 (myosin II light chain cdc4): cdc4-8 (amino_acid_mutation, Not assayed or wild type, microscopy) PMID:7622565; cdc4-31 (amino_acid_mutation, Not assayed or wild type, microscopy) PMID:7622565
- cdc8 (tropomyosin): cdc8::ura4+ (disruption, Not assayed or wild type, microscopy) PMID:1436080
- cnb1 (calcineurin regulatory subunit B): cnb1delta (deletion, microscopy) PMID:23956092
- crm1 (karyopherin/importin beta family nuclear export signal receptor Crm1): crm1+ (wild_type, Overexpression, microscopy) PMID:9368044
- cuf1 (Cu-sensing transcription factor Cuf1): cuf1+ (wild_type, Overexpression, microscopy) PMID:23695302
- deb1 (DNA-binding transcription factor Deb1/Rdp1): deb1+ (wild_type, Overexpression, microscopy) PMID:23695302
- dma1 (mitotic spindle checkpoint ubiquitin ligase Dma1): dma1delta (deletion, microscopy) PMID:21131906; dma1-R64A (amino_acid_mutation, Not assayed or wild type, microscopy) PMID:21131906; dma1-I194A (amino_acid_mutation, Not assayed or wild type, microscopy) PMID:21131906
- fhl1 (DNA-binding forkhead transcription factor for ribosomal proteins Fhl1): fhl1+ (wild_type, Overexpression, microscopy) PMID:23695302
- fkh2 (DNA-binding forkhead transcription factor Fkh2): fkh2+ (wild_type, Overexpression, microscopy) PMID:23695302
- klp3 (kinesin-like protein Klp3): klp3+ (wild_type, Overexpression, microscopy) PMID:12132578
- mac1 (protein Mac1): mac1+ (wild_type, Overexpression, microscopy) PMID:12206652
- map1 (DNA-binding transcription factor, MADS-box Map1): map1+ (wild_type, Overexpression, microscopy) PMID:23695302
- med1 (mediator complex subunit Med1): med1delta (deletion, microscopy) PMID:18310102
- med8 (RNA polymerase II mediator complex subunit Med8): sep15-598 (unknown, microscopy) PMID:11191205; med8-ts (unknown, microscopy) PMID:19720063
- mid1 (anillin-related medial ring protein Mid1): mid1delta (deletion, microscopy) PMID:23697806
- par1 (serine/threonine protein phosphatase PP2A regulatory subunit B-56 Par1): par1+ (wild_type, Overexpression, microscopy) PMID:11380623
- pho7 (transcription factor Pho1): pho7+ (wild_type, Overexpression, microscopy) PMID:23695302
- php5 (CCAAT-binding factor complex histone fold subunit Php5): php5+ (wild_type, Overexpression, microscopy) PMID:23695302
- phx1 (DNA-binding transcription factor, stationary phase-specific Phx1): phx1+ (wild_type, Overexpression, microscopy) PMID:23695302
- pos1 (protein Pos1): pos1delta (deletion, microscopy) PMID:25428987
- rep1 (MBF transcription factor activator Rep1): rep1+ (wild_type, Overexpression, microscopy) PMID:23695302
- res1 (MBF transcription factor complex subunit Res1): res1+ (wild_type, Overexpression, microscopy) PMID:23695302
- rho4 (Rho family GTPase Rho4): rho4delta (deletion, microscopy) PMID:25724972
- rng2 (IQ motif containing GTPase activating protein): rng2-346 (unknown, Not assayed or wild type, microscopy) PMID:8834798
- rng3 (UCS-domain protein Rng3): rng3::ura4+ (disruption, Not assayed or wild type, microscopy) PMID:10852821
- sak1 (DNA-binding transcription factor Sak1): sak1+ (wild_type, Overexpression, microscopy) PMID:23695302
- sfc2 (transcription factor TFIIIA): sfc2+ (wild_type, Overexpression, microscopy) PMID:23695302
- sfp1 (transcription factor Sfp1): sfp1+ (wild_type, Overexpression, microscopy) PMID:23695302
- sid4 (SIN component scaffold protein Sid4): sid4N-ppc89C (fusion_or_chimera, Not assayed or wild type, microscopy) PMID:21131906
- spa2 (GTPase-activating protein): spa2delta (deletion, microscopy) PMID:25428987
- SPOM_SPBC1773.16C (transcription factor): SPBC1773.16c+ (wild_type, Overexpression, microscopy) PMID:23695302
- SPOM_SPBC56F2.05C (transcription factor): SPBC56F2.05c+ (wild_type, Overexpression, microscopy) PMID:23695302
- ssb1 (DNA replication factor A subunit Ssb1): ssb1delta (deletion, microscopy) PMID:9111307
- ssu72 (RNA polymerase II CTD phosphatase Ssu72): ssu72delta (deletion, microscopy) PMID:23697806
- toe2 (protein toe2): toe2+ (wild_type, Overexpression, microscopy) PMID:23695302
- toe4 (transcription factor): toe4+ (wild_type, Overexpression, microscopy) PMID:23695302
- ubc11 (ubiquitin-conjugating enzyme E2-C Ubc11): ubc11-P93L (amino_acid_mutation, Not assayed or wild type, microscopy) PMID:23442800
- zas1 (transcription regulator Zas1): zas1+ (wild_type, Overexpression, microscopy) PMID:23695302

Further genes annotated to more specific terms (181):
cdc6, nse2, cdt1, wee1, hrp1, cut23, ers1, smi1, pof3, nrm1, did4, vps28, cdc12, orc1, gtb1, ptp4, mep33, crb2, ags1, skp1, bub1, cdc25, arp3, rna14, cut4,
rpa2, mis4, cut1, pcn1, rad3, mad2, sld3, mga2, act1, plb1, nda3, pab1, rad17, prp2, spp2, cut9, alp6, rfc2, psf2, cdc20, nbs1, pka1, mrc1, cdc7, hpz1,
hus1, nup61, psm3, alp4, rad4, cwf15, cut20, cut15, lem2, pmt3, nse5, byr4, spc34, pch1, bgs1, orc4, rad60, alp7, top3, orc5, cut12, ddb1, pkl1, cut14, nse3,
alp21, rho1, mik1, cbf11, rad21, bgs4, pic1, blt1, ppc89, nur1, hsk1, mcm4, eso1, dam1, shk1, nse6, nuf2, cdc10, smc5, wdr70, nup40, int6, zfs1, ubr1, alp14,
spp1, cut3, pol1, ubc4, sid2, cdc15, cut11, cdt2, spg1, myo1, clp1, nup132, plo1, nse1, nbl1, cdc16, ctr4, hcn1, mde4, vps24, cut2, rad26, pxl1, cnd2, mph1,
cut7, liz1, cdc31, etd1, utp16, cyk3, tel2, myo2, ump1, msd1, pfs2, cut6, cdc11, cds1, cut8, alp1, cwh43, smc6, chk1, sst4, sec3, vps32, cdc18, rqh1, rad31,
mcl1, vps25, kap113, efr3, cid12, rad50, myp2, rad9, top2, pds5, cdc48, sid1, ssb3, nuc2, orc2, rfc3, ark1, amo1, drc1, swi1, rad1, cdc22, alp13, rad24, dfp1,
ase1, hus5, dim1, fas2, bir1, prp16

Identifier: FYPO:0000117
Synonyms: abnormal division septum assembly; abnormal division septum formation involved in mitotic cytokinesis; abnormal septum assembly during vegetative growth
Parent terms: is a abnormal cytokinesis during vegetative growth; is a abnormal cellular component assembly during vegetative growth
Child terms with annotated genes: abolished septum assembly (16); delayed onset of septum assembly (11); increased duration of septum assembly (5); actomyosin contractile ring contraction uncoupled from septum assembly (2); abnormal secondary cell septum biogenesis (1); premature septum assembly (156); abnormal primary cell septum biogenesis (15)
